Organism: Homo sapiens
Source: Enrichr library Rummagene transcription factors
Set type: gene sets mined from supplementary tables of open-access papers
Resource: https://rummagene.com/

Genes (821):
CCR8, MEFV, FCRL3, STIM1, TLR8, TGFB1, CD28, IL12RB1, CCL13, ODAD4, MRGPRX3, CSN3, DNAI1, TGM3, CYP2A7, IFNA16, NOS3, PDCL, TNIP1, IL15RA, CPN1, TET2, CSF1, SLC22A2, AICDA,
CCL26, CSN1S1, ADH5, CXCL9, IL3, MBP, PLA2G4A, CCL11, LORICRIN, HAVCR2, BCL6, CXCL6, IL25, IL9, NTSR2, CD83, RXRB, PLCG2, GATA3, GSTM1, BMP6, PAG1, TPT1, STARD7, ZBTB10,
TRAF3IP2, HP, ORMDL3, IFNA2, CFAP300, IL13, PLA2G6, SFTPD, FCER1A, LAIR1, KLK6, SPINK5, TNFRSF8, TNFRSF1B, FERD3L, DEFB4B, BRD2, PDCD1, FCER1G, PHLDB1, HLA-DQA1, FCN2, PHC3, CYP4F22, CYP2R1,
NPY, PHB1, COTL1, TNFRSF14, SLCO1B1, ANXA1, CISH, GPSM3, CD244, XCL1, IFNLR1, SVIP, ODAD3, KLK7, KITLG, CX3CL1, CXCL2, ADAM8, TPO, SLCO1A2, CFAP221, RFXANK, PTHLH, SERPINB3, IFNG,
CYP2A6, OSM, NGF, CD14, SERPINF1, SUCLG2, STK36, MANBA, RTF1, ADCY10, UCN, VEGFA, PNPLA6, KLK4, MYDGF, ST8SIA2, ERBB4, TNFSF13B, SIPA1, H2AC19, CCL18, CYP2C18, UBAC2, LALBA, IL12A,
CXCL11, CD164, NFKB1, CD163, RAG2, IL3RA, CARMIL2, TLR1, MUC5B, XKR6, DCXR, AAGAB, IRAK4, CCL3L3, ADAM33, FASLG, TNFRSF10C, VIPR1, CD55, IKZF3, RPGR, IFNL2, GPR183, MICB, VIP,
SPN, DNAI2, THY1, CCL4L1, CCN2, IFNA14, EZH2, LGALS9C, BLTP1, TRPM8, VPS52, DEFA5, CCL4, CYSLTR1, PAPPA, IL5, TJP1, NPSR1, LRP1, CD63, NLRP3, TIRAP, EDN1, TAC1, IL27,
SIGLEC14, MRGPRX2, DPP4, TIMP1, BCL2L1, HLA-DRB4, FAF2, COX5A, FOXP3, IL4R, CCNO, EPRS1, ODAD2, EDIL3, DOCK8, MSX1, TRAF6, SPRED1, TGFB2, HSPA4, LGALS1, ABL2, CD69, CFAP298, PBX2,
ABCA1, SLCO1B7, P2RY6, ACE, SCGB3A2, DRC2, GJB2, PTPRC, IFNGR1, TLR3, PIP, CDSN, CHIT1, GAB4, TNNI3, SPRR2D, FN1, MUC1, WDR36, CCL2, TNFRSF1A, CDHR3, IL1R1, IL12RB2, NOX1,
PRKAR1B, FTO, LGALS3, SFTPA2, HMOX2, IFNB1, YBX2, CCL3, DNAAF4, EDARADD, MUC2, CXCL1, CALCA, CCDC39, IL17F, WAS, IDO1, GSDMA, LRBA, SLC26A5, FIP1L1, IL23A, SCGB2A2, IL33R, STAT6,
TUSC1, ANAPC1, GZMA, HLA-DRB5, RANBP6, IL10RA, HLA-DQB2, SELL, KRT16, DOP1A, CSF3, SLPI, CTRL, IFT172, HAVCR1, TLR4, IL21, HIF1A, ELN, MAP2K5, CCL20, CD200R1, AHI1, LY96, PSMB9,
NPS, FAS, VKORC1, KLK5, SERPINB4, LTA, AQP3, CD19, DUOX1, IFNA4, CD200R1L, ITGAL, DNAAF2, CCR7, PSIP1, FOXJ1, KCNE4, TGIF1, RETN, TF, DLG1, EMSY, SMAD2, IL4, CD4,
CCL5, NINJ1, IFNA17, CD3D, NME8, DNAAF5, FCGR3A, LEPR, COX4I2, IRF4, FGF12, CCR4, C4B_2, AGPAT1, SPRR2F, H2AX, MTHFR, NOD2, CDH26, CCR3, CCL27, SERPINE1, ARID1B, CD300A, CAT,
TNFRSF10D, PTPN22, IFNA8, MPZ, TNC, CYP2B6, CROCC, STAT5A, ICAM2, TTC12, CCR6, ITGB2, ZAP70, GBA1, POMC, SERPINB1, DNAJB13, POU2AF1, SERPINC1, CYP2C19, STAT5B, ADA, FTH1, PSMB8, ETS1,
CD5, SPAG1, SPDEF, ITSN2, SLC22A4, TLR2, CLCA1, DNAAF11, PGM3, ENTPD6, IQCH, NAB2, IL1RAPL1, IL6R, GZMH, PPIG, IL33, SLC37A4, FCGR2B, ITGB1, HLA-DQB1, CD2, CHRNA1, IL6ST, FAM20C,
ITGAM, C3, CD68, DNAH1, LAMA3, IFNA7, TNFRSF10A, MBL2, NEUROG3, CD2AP, RNF39, C5AR2, NFKBIA, IFNL3, RHOA, IL6, RMI2, MTUS2, SIK3, MRPL4, CXCL12, IVL, IL2RA, MRC1, C3AR1,
TNFRSF10B, LPO, ABCC3, SHH, PITX2, CYBB, TNFSF15, BCL11B, HSPG2, RSPH1, IL13RA2, CXCL5, EBI3, SERPINA3, IFNL1, GJA1, RSPH9, LGALS9, DEFB4A, IL18, PMP2, IFNA6, TNFSF11, SFTPB, NOTCH1,
TNFRSF25, CD40LG, PFN1, ST14, EPS15, CHGA, TNFAIP3, TMEM232, PRG2, PVALB, GLB1, PPM1A, CARD11, IL18R1, FCGR2C, TIMD4, LGALS9B, TAP2, CYSLTR2, FLG2, CCL24, NTF3, SLCO1B3, CRLF2, IL7R,
PF4, CYP3A5, HLA-DRB1, TPMT, HMGB1, VIPR2, CXCR3, DSP, SLAMF8, COPS7A, CCL1, NAT1, NFE2L2, CD8A, POSTN, MS4A2, STAT3, BPIFA1, IFT46, IL31, SPRR2G, TNS1, BDNF, IRF1, SCGB2A1,
SYCP2L, FCN1, GLI3, DAW1, CLEC16A, ASIC3, LRRC32, OFD1, HLA-DMB, SLC22A5, CD1D, C5, TPT1P8, TSLP, DEFB1, RAD50, ABCB11, KCNJ11, FGF20, CLEC7A, IFNA1, NOD1, TACR2, H2AC18, PRTN3,
IKBKG, SLC22A8, SPRR2A, TAFA2, TGFBR2, CYP27B1, SEMA6A, AIRE, SLC25A46, RBFOX3, ATF3, DNAH11, GAB3, LTB4R, GAB2, KIF17, SLC26A2, PTGDR2, DYRK4, IL17A, LTA4H, SPP1, THBD, CP, ICE2,
FGF5, FBN1, PIN1, IL13RA1, INPP5D, GAD2, GSTM5, HLA-DQA2, HDC, INS, IL10, A2M, PTGDR, MME, DSC1, AQP5, FAM167A, SCP2, TIPIN, F2RL1, ZMYND10, NGFR, AOC1, PPP1R3F, RBM17,
SUOX, USP38, IFNA13, DNAH5, CYP2D7, DMBT1, FCGR3B, CAMP, SLC18A3, SEMA3A, ADAD1, GZMB, LPP, TMEM108, ENO1, FCGR1A, FCGR1BP, SIGLEC5, PDC, OSTF1, SLCO2B1, FAM76B, ADM, NTF4, TBX21,
IL22, WNT2B, HYDIN, CTSE, TNFRSF18, IL15, FLNC, NAGLU, HLA-DOA, HPR, KRT14, TGFB3, BATF, SIM2, CBX5, BRCA2, ARSB, MCIDAS, AGER, KMT2A, S100A7P3, SMAD3, CCL3L1, HLA-DRA, SUV39H1,
CD274, TRPC1, TAS2R10, CCL4L2, MSH5, CXCR5, CYP2A13, TH, CXCR4, IL17D, IL1RN, DNAAF6, CHD1, DPP10, CCL17, S100A4, GSTP1, KLK14, DRC4, CX3CR1, PPBP, CST3, ADSL, DNAAF3, BDH1,
MC1R, CLEC1A, MATN2, GAD1, RBFOX1, SCGB1A1, IL1A, EPO, CYP2C9, NFIA, CCL8, FCRL5, ADRB2, IL23R, IL11, KNG1, SLC22A1, LTF, CIITA, RBX1, DNAAF19, ID2, RYBP, ZWILCH, TNFSF8,
IL31RA, CHI3L1, CCR1, SERPINA1, CD34, TNFRSF4, IL5RA, ICOSLG, GSTT1, CD80, ODAD1, IL12B, OVOL1, PTGDS, KCNK2, MUC4, TNFSF4, TNFSF18, HMOX1, CEP89, CYP3A43, SFTPA1, C4A, IL19, GCH1,
DNAH8, BGLAP, RSPH3, PRDM16, SST, IL1RAP, LEP, DSG1, PF4V1, ENTPD1, NMUR1, S100A7, CCL7, CREB1, PMP22, CTLA4, BCL2L12, CD40, CXCL10, IRAK3, DRC1, SLC26A4, CXCL3, CDX1, LRRC56,
RSPH4A, IL16, STAT1, SELP, IFNA5, STK11, SNAPC5, CCL22, DNAL1, CST6, SOCS3, ERBB3, HNMT, SOCS1, CYP2D6, P2RY12, DGKE, NFATC2, CSTA, TNFSF10, CASP8, CCR5, IL1RAPL2, LAIR2, CXCL16,
GHITM, HRH2, IL2RB, RETREG1, GPT, PHF11, NKAIN3, IL18RAP, MAPK3, TBXT, CDH1, APOA1, IL7, HLA-DOB, IFNA21, APOA4, SPTBN2, HLA-DMA, HSPA8, ECM1, CAMK4, CCDC40, AKR1E2, TMEM79, C4B,
RPS23, RNASE3, CHRDL2, CRP, SLAMF1, RTEL1, SPEF2, IL1B, KIF3A, SKOR1, TGFBR3, IL21R, CD79A, ALB, ABCC2, TPSAB1, CLCN3, ENPP3, XCL2, ATF6B, ITCH, TPSB2, VAV3, S100A7A, TAP1,
SCG2, PDCD1LG2, NLRP1, MYD88, SPRR2E, DNAAF1, IL17RB, NEU1, AP5B1, GAA, CSF2, TLR7, FOXO3, BSND, NAT2, ITGA4, LTC4S, SOD1, TNF, ICOS, EDA, EGR1, FCGR2A, ORAI1, AGT,
CD86, HRH1, SDAD1, TLR6, TAPBP, DHRS7, CSF2RB, SPI1, HLA-DRB3, CRH, RELA, IFNA10, TAS2R14, ADIPOQ, RAG1, SPRR2B, MUC5AC, MICA, GLCCI1, RNASE2, GAS2L2

Gene list: PMC9396374-Table 5.XLSX-Table S5-AR Genes AR
Study: PMC9396374
